# poly(U)-specific exoribonuclease activity, producing 3' uridine cyclic phosphate ends

Organism: Sus scrofa
Source: Gene Ontology annotations
Aspect: molecular function
Evidence codes: IBA biological aspect of ancestor; IEA electronic annotation

Catalysis of the reaction: a 3'-end uridylyl-uridine-RNA = a 3'-end 2',3'-cyclophospho-uridine-RNA + uridine.

Genes annotated directly (1):
- USB1 (U6 snRNA biogenesis phosphodiesterase 1): enables, IBA; IEA

Identifier: GO:1990838
Parent terms: is a 3'-5'-RNA exonuclease activity
